# 1-phosphatidyl-1D-myo-inositol 4,5-bisphosphate catabolic process

Organism: Macaca mulatta
Source: Gene Ontology annotations
Aspect: biological process
Evidence codes: IEA electronic annotation

The chemical reactions and pathways resulting in the breakdown of 1-phosphatidyl-1D-myo-inositol 4,5-bisphosphate.

Genes annotated directly (1):
- SYNJ1 (synaptojanin 1): involved in, IEA

Identifier: GO:1902634
Synonyms: 1-phosphatidyl-1D-myo-inositol 4,5-bisphosphate breakdown; 1-phosphatidyl-1D-myo-inositol 4,5-bisphosphate catabolism; 1-phosphatidyl-1D-myo-inositol 4,5-bisphosphate degradation
Parent terms: is a glycerophospholipid catabolic process; is a 1-phosphatidyl-1D-myo-inositol 4,5-bisphosphate metabolic process
